100 genes for Ex 11
Homo sapiens, Enrichr library Enrichr Users Contributed Lists 2020

Set type: gene lists contributed by users
Resource: https://maayanlab.cloud/Enrichr

Genes (97):
- SCG2 (secretogranin II)
- ACTA2 (actin alpha 2, smooth muscle)
- MMP2 (matrix metallopeptidase 2)
- MMP11 (matrix metallopeptidase 11)
- ASPN (asporin)
- LAMA4 (laminin subunit alpha 4)
- ADAM19 (ADAM metallopeptidase domain 19)
- MOXD1 (monooxygenase DBH like 1)
- NKX3-2 (NK3 homeobox 2)
- COL6A2 (collagen type VI alpha 2 chain)
- RCN3 (reticulocalbin 3)
- CALD1 (caldesmon 1)
- TNFAIP6 (TNF alpha induced protein 6)
- ACTG2 (actin gamma 2, smooth muscle)
- ZEB1 (zinc finger E-box binding homeobox 1)
- ADAM12 (ADAM metallopeptidase domain 12)
- DCN (decorin)
- DAB2 (DAB adaptor protein 2)
- COL8A1 (collagen type VIII alpha 1 chain)
- FN1 (fibronectin 1)
- COL3A1 (collagen type III alpha 1 chain)
- SRPX (sushi repeat containing protein X-linked)
- COL6A1 (collagen type VI alpha 1 chain)
- RGS16 (regulator of G protein signaling 16)
- LOXL2 (lysyl oxidase like 2)
- COL6A3 (collagen type VI alpha 3 chain)
- POSTN (periostin)
- COL10A1 (collagen type X alpha 1 chain)
- COLEC12 (collectin subfamily member 12)
- LAMB1 (laminin subunit beta 1)
- OLFML2B (olfactomedin like 2B)
- FSTL1 (follistatin like 1)
- LOXL1 (lysyl oxidase like 1)
- PDGFRB (platelet derived growth factor receptor beta)
- ANGPTL2 (angiopoietin like 2)
- LUM (lumican)
- AOC3 (amine oxidase copper containing 3)
- KLF2 (KLF transcription factor 2)
- THBS1 (thrombospondin 1)
- HEPH (hephaestin)
- COL1A2 (collagen type I alpha 2 chain)
- OMD (osteomodulin)
- PALLD (palladin, cytoskeletal associated protein)
- PDPN (podoplanin)
- SNAI2 (snail family transcriptional repressor 2)
- GFPT2 (glutamine--fructose-6-phosphate transaminase 2)
- PLAU (plasminogen activator, urokinase)
- COMP (cartilage oligomeric matrix protein)
- NUAK1 (NUAK family kinase 1)
- SFRP4 (secreted frizzled related protein 4)
- TIMP3 (TIMP metallopeptidase inhibitor 3)
- SULF1 (sulfatase 1)
- SPHK1 (sphingosine kinase 1)
- RECK (reversion inducing cysteine rich protein with kazal motifs)
- IFFO1 (intermediate filament family orphan 1)
- FBN1 (fibrillin 1)
- SERPINE1 (serpin family E member 1)
- LGALS1 (galectin 1)
- CXCL12 (C-X-C motif chemokine ligand 12)
- EPYC (epiphycan)
- AEBP1 (AE binding protein 1)
- ANTXR1 (ANTXR cell adhesion molecule 1)
- COL5A1 (collagen type V alpha 1 chain)
- TGFB1I1 (transforming growth factor beta 1 induced transcript 1)
- COL11A1 (collagen type XI alpha 1 chain)
- CTSK (cathepsin K)
- SPON2 (spondin 2)
- TGFBI (transforming growth factor beta induced)
- INHBA (inhibin subunit beta A)
- PMP22 (peripheral myelin protein 22)
- FAP (fibroblast activation protein alpha)
- PRRX1 (paired related homeobox 1)
- ITGBL1 (integrin subunit beta like 1)
- EDNRA (endothelin receptor type A)
- CD248 (CD248 molecule)
- CRISPLD2 (cysteine rich secretory protein LCCL domain containing 2)
- NID2 (nidogen 2)
- CDH11 (cadherin 11)
- ECM2 (extracellular matrix protein 2)
- ZCCHC24 (zinc finger CCHC-type containing 24)
- HSD17B6 (hydroxysteroid 17-beta dehydrogenase 6)
- SPARC (secreted protein acidic and cysteine rich)
- RAB31 (RAB31, member RAS oncogene family)
- COL5A3 (collagen type V alpha 3 chain)
- SERPINF1 (serpin family F member 1)
- CXCL14 (C-X-C motif chemokine ligand 14)
- COL5A2 (collagen type V alpha 2 chain)
- EMILIN1 (elastin microfibril interfacer 1)
- F13A1 (coagulation factor XIII A chain)
- VCAN (versican)
- FILIP1L (filamin A interacting protein 1 like)
- COL16A1 (collagen type XVI alpha 1 chain)
- VCAM1 (vascular cell adhesion molecule 1)
- GEM (GTP binding protein overexpressed in skeletal muscle)
- ITGA5 (integrin subunit alpha 5)
- SRPX2 (sushi repeat containing protein X-linked 2)
- GREM1 (gremlin 1, DAN family BMP antagonist)
